TG(18:4(6Z,9Z,12Z,15Z)/22:5(7Z,10Z,13Z,16Z,19Z)/22:5(7Z,10Z,13Z,16Z,19Z))
Homo sapiens, Harmonizome dataset HMDB Metabolites of Enzymes

Link: http://www.hmdb.ca/metabolites/HMDB55522
Set type: metabolite
Association: protein-metabolite associations by manual literature curation
Measurement: association by literature curation

Genes (34):
- APOB (apolipoprotein B)
- CPT2 (carnitine palmitoyltransferase 2)
- CES1 (carboxylesterase 1)
- PNLIPRP1 (pancreatic lipase related protein 1)
- MOGAT3 (monoacylglycerol O-acyltransferase 3)
- PLB1 (phospholipase B1)
- APOE (apolipoprotein E)
- LIPF (lipase F, gastric type)
- CEL (carboxyl ester lipase)
- CETP (cholesteryl ester transfer protein)
- MTTP (microsomal triglyceride transfer protein)
- APOA4 (apolipoprotein A4)
- APOA1 (apolipoprotein A1)
- LIPC (lipase C, hepatic type)
- APOC3 (apolipoprotein C3)
- DGAT2 (diacylglycerol O-acyltransferase 2)
- PNPLA3 (patatin like domain 3, 1-acylglycerol-3-phosphate O-acyltransferase)
- LIPG (lipase G, endothelial type)
- LIPA (lipase A, lysosomal acid type)
- LPL (lipoprotein lipase)
- CPT1B (carnitine palmitoyltransferase 1B)
- LIPE (lipase E, hormone sensitive type)
- PNLIP (pancreatic lipase)
- P4HB (prolyl 4-hydroxylase subunit beta)
- CPT1A (carnitine palmitoyltransferase 1A)
- PNLIPRP2 (pancreatic lipase related protein 2 (gene/pseudogene))
- PNPLA4 (patatin like domain 4, phospholipase and triacylglycerol lipase)
- APOA5 (apolipoprotein A5)
- MOGAT2 (monoacylglycerol O-acyltransferase 2)
- CD36 (CD36 molecule (CD36 blood group))
- DGAT1 (diacylglycerol O-acyltransferase 1)
- SLC27A1 (solute carrier family 27 member 1)
- MGLL (monoglyceride lipase)
- MOGAT1 (monoacylglycerol O-acyltransferase 1)
